Organism: Mus musculus
Source: Gene Ontology annotations
Aspect: biological process
Evidence codes: IBA biological aspect of ancestor; IEA electronic annotation; IMP mutant phenotype

Genes annotated directly (4):
- Fshr (follicle stimulating hormone receptor): acts upstream of or within, IMP PMID:11089565
- Lhcgr (luteinizing hormone/choriogonadotropin receptor): acts upstream of or within, IMP PMID:11145748 | involved in, IBA
- Mstn (myostatin): involved in, IEA
- Pgr (progesterone receptor): involved in, IEA

Further genes annotated to more specific terms (54):
Adamts1, Adrm1, Afp, Agt, Amh, Arrb1, Arrb2, Bmpr1b, Casp2, Casp3, Chrna7, Edn2, Ereg, Esr1, Fancb, Foxo3, Fshb, Fzd4, Gas2, Gpr149, Grk2, Inhba, Kiss1, Lep, Mmp19,
Mmp2, Myh9, Nos3, Notch1, Nppc, Npr2, Npy5r, Nr5a1, Nr5a2, Nrip1, Oas1d, Pde4d, Pdgfra, Pla2g4a, Plekha1, Ptprn, Ptx3, Scaper, Schip1, Sgpl1, Sirt1, Slit2, Slit3, Sohlh2, Src,
Stat5a, Stat5b, Tnfaip6, Zfp830

GO term: ovulation cycle process
A process involved in the sexual cycle seen in females, often with physiologic changes in the endometrium that recur at regular intervals during the reproductive years.
Identifier: GO:0022602
Parent terms: is a reproductive process; is a rhythmic process; part of ovulation cycle
Child terms with annotated genes: ovulation from ovarian follicle (15); ovarian follicle rupture (3); initiation of primordial ovarian follicle growth (3); primary ovarian follicle growth (4); preantral ovarian follicle growth (3); antral ovarian follicle growth (11); ovarian cumulus expansion (4); luteinization (11); luteolysis (6); follicle-stimulating hormone signaling pathway (7); progesterone secretion (2); generation of ovulation cycle rhythm (3)
